# globoside biosynthetic process

Organism: Bos taurus
Source: Gene Ontology annotations
Aspect: biological process
Evidence codes: IEA electronic annotation

The chemical reactions and pathways resulting in the formation of gobliosides that begins with the synthesis of a tetrasaccharide core GalNAc-beta-1,3-Gal-alpha-1,4-Gal-beta-1,4-Glc-ceramide. This core can be further elongated with the sequential addition of various carbohydrate units.

Genes annotated directly (1):
- PLEKHA8 (pleckstrin homology domain containing A8): involved in, IEA

Identifier: GO:0001576
Synonyms: globo-series glycosphingolipid biosynthesis; globoside anabolism; globoside biosynthesis; globoside formation; globoside synthesis
Parent terms: is a globoside metabolic process; is a glycosphingolipid biosynthetic process
